# cardiac septum development

Organism: Mus musculus
Source: Gene Ontology annotations
Aspect: biological process
Evidence codes: IEA electronic annotation; IGI genetic interaction; IMP mutant phenotype

The progression of a cardiac septum over time, from its initial formation to the mature structure.

Genes annotated directly (20):
- Adamts6 (ADAM metallopeptidase with thrombospondin type 1 motif 6): acts upstream of or within, IMP PMID:25807483
- Ap2b1 (adaptor-related protein complex 2, beta 1 subunit): acts upstream of or within, IMP PMID:25807483
- Cntrl (centriolin): acts upstream of or within, IMP PMID:25807483
- Cplane1 (ciliogenesis and planar polarity effector 1): acts upstream of or within, IMP PMID:25807483
- Fuz (fuzzy planar cell polarity protein): acts upstream of or within, IMP PMID:25807483
- Gata4 (GATA binding protein 4): involved in, IGI with Smad4 PMID:21330551
- Kif7 (kinesin family member 7): acts upstream of or within, IMP PMID:25807483
- Lrp1 (low density lipoprotein receptor-related protein 1): acts upstream of or within, IMP PMID:25807483 | involved in, IEA
- Lrp2 (low density lipoprotein receptor-related protein 2): involved in, IEA
- Myh10 (myosin, heavy polypeptide 10, non-muscle): acts upstream of or within, IMP PMID:25807483
- Ndst1 (N-deacetylase/N-sulfotransferase (heparan glucosaminyl) 1): acts upstream of or within, IMP PMID:25807483
- Pcsk5 (proprotein convertase subtilisin/kexin type 5): acts upstream of or within, IMP PMID:25807483
- Pde2a (phosphodiesterase 2A, cGMP-stimulated): acts upstream of or within, IMP PMID:25807483
- Plxnd1 (plexin D1): acts upstream of or within, IMP PMID:25807483
- Prdm1 (PR domain containing 1, with ZNF domain): acts upstream of or within, IMP PMID:25807483
- Smad4 (SMAD family member 4): involved in, IGI with Gata4 PMID:21330551
- Snx17 (sorting nexin 17): acts upstream of or within, IMP PMID:25807483
- Tab1 (TGF-beta activated kinase 1/MAP3K7 binding protein 1): acts upstream of or within, IMP PMID:25807483
- Tbx20 (T-box 20): involved in, IMP PMID:15843409
- Zbtb14 (zinc finger and BTB domain containing 14): acts upstream of or within, IMP PMID:25807483

Further genes annotated to more specific terms (111):
Rbpj, Msx2, Acvr1, Id2, Tbx3, Fzd1, Gja5, Dand5, Dhrs3, Nog, Jag1, Mir92-1, Bmp7, Pitx2, Trp53, Nrp2, Slit2, Xirp2, Dnm2, Trip11, Sox4, Dctn5, Nsd2, Nrp1, Bmp4,
Zfpm1, Tgfbr2, Mdm2, Ank2, Mir19a, Wnt5a, Adamts19, Smo, Luzp1, Lmo4, Prox1, Fgfrl1, Bmpr2, Nkx2-5, Robo1, Mdm4, Maml1, Smad6, Cited2, Slit3, Mks1, Tgfbr3, Gata3, Heg1, Tbx2,
Ltbp1, Isl1, Mir17, Rbm15, Rara, Ift88, Tbx5, Eng, Mir20a, Hand1, Sema3c, Frs2, Notch2, Fgfr2, Zfpm2, Hey2, Smarca4, Notch1, Dnah11, Sav1, Pax8, Cfc1, Vangl2, Rarb, Tgfb2,
Nphp3, Egln1, Stra6, Fgf8, Dvl3, Heyl, Bmp5, Gata6, Aplnr, Mir19b-1, Wnt11, Mir18, Matr3, Nprl3, Hey1, Parva, Sox11, Ccn1, Smad7, Bmpr1a, Kcnj8, Nfatc1, Nos3, Tgfbr1, Cxcr4,
Hoxa13, Hectd1, Sufu, Robo2, Tbx1, Ptk7, Hes1, Sall1, Fzd2, Chd7, Sall4

Identifier: GO:0003279
Synonyms: heart septum development
Parent terms: is a animal gross anatomical part developmental process; part of cardiac chamber development
Child terms with annotated genes: ventricular septum development (88); atrial septum development (24); cardiac septum cell differentiation (5); cardiac septum morphogenesis (86)
